transposable element silencing
Homo sapiens, Gene Ontology annotations

Any process that decreases the frequency, rate or extent of transposable element expression. Includes both DNA transposons and retrotransposons.

Identifier: GO:0010526
Synonyms: negative regulation of transposition, RNA-mediated
Parent terms: is a negative regulation of gene expression
Regulates: negatively regulates retrotransposition
Child terms with annotated genes: transposable element silencing by heterochromatin formation (24); transposable element silencing by mRNA destabilization (4)
Aspect: biological process
Evidence codes: IBA biological aspect of ancestor; IDA direct assay; IEA electronic annotation; IMP mutant phenotype; ISS sequence or structural similarity

Genes annotated directly (13):
- APOBEC3A (apolipoprotein B mRNA editing enzyme catalytic subunit 3A): involved in, IDA PMID:16527742; IDA PMID:21123384; IEA
- APOBEC3B (apolipoprotein B mRNA editing enzyme catalytic subunit 3B): involved in, IDA PMID:16527742
- APOBEC3C (apolipoprotein B mRNA editing enzyme catalytic subunit 3C): involved in, IDA PMID:16527742
- APOBEC3F (apolipoprotein B mRNA editing enzyme catalytic subunit 3F): involved in, IDA PMID:16527742
- APOBEC3G (apolipoprotein B mRNA editing enzyme catalytic subunit 3G): involved in, IDA PMID:16527742
- APOBEC3H (apolipoprotein B mRNA editing enzyme catalytic subunit 3H): involved in, IDA PMID:18779051; IMP PMID:18827027; IEA
- BTBD18 (BTB domain containing 18): acts upstream of positive effect, ISS | involved in, IBA
- C19orf84 (chromosome 19 open reading frame 84): involved in, IEA
- MOV10 (Mov10 RNA helicase): involved in, IDA PMID:23093941; IEA
- TEX15 (testis expressed 15, meiosis and synapsis associated): involved in, ISS
- TEX19 (testis expressed 19): involved in, IDA PMID:28806172
- ZNF91 (zinc finger protein 91): involved in, IDA PMID:25274305; IEA
- ZNF93 (zinc finger protein 93): involved in, IDA PMID:25274305; IEA

Genes annotated directly: involved in, ISS; IEA (5):
ASZ1, SIRT6, SIRT7, UBR2, ZFP92

Further genes annotated to more specific terms (25):
- DDX4 (DEAD-box helicase 4)
- DNMT3A (DNA methyltransferase 3 alpha)
- DNMT3L (DNA methyltransferase 3 like)
- FKBP6 (FKBP prolyl isomerase family member 6 (inactive))
- MAEL (maelstrom spermatogenic transposon silencer)
- MORC2 (MORC family CW-type zinc finger 2)
- MOV10L1 (Mov10 like RNA helicase 1)
- MPHOSPH8 (M-phase phosphoprotein 8)
- PIWIL1 (piwi like RNA-mediated gene silencing 1)
- PIWIL2 (piwi like RNA-mediated gene silencing 2)
- PIWIL4 (piwi like RNA-mediated gene silencing 4)
- PPHLN1 (periphilin 1)
- RESF1 (retroelement silencing factor 1)
- SETDB1 (SET domain bifurcated histone lysine methyltransferase 1)
- SMYD5 (SMYD family member 5)
- SPIN1 (spindlin 1)
- SPOCD1 (SPOC domain containing 1)
- TASOR (transcription activation suppressor)
- TDRD1 (tudor domain containing 1)
- TDRD12 (tudor domain containing 12)
- TDRD5 (tudor domain containing 5)
- TDRD9 (tudor domain containing 9)
- TNRC18 (trinucleotide repeat containing 18)
- TUT4 (terminal uridylyl transferase 4)
- TUT7 (terminal uridylyl transferase 7)
